Relations of Homo sapiens TMEM128 in MSigDB transcription factor motif sets, through Pathway Commons

TMEM128 has its expression controlled by GABPA; GABPB2.